Organism: Homo sapiens
Source: TransmiR v3, ChIP-seq

Level 1: binding at a predicted promoter (49):
hsa-mir-6876, hsa-mir-6510, hsa-mir-99a, hsa-mir-3137, hsa-mir-10394, hsa-mir-548e, hsa-mir-1302-6, hsa-mir-615, hsa-mir-4683, hsa-mir-12132, hsa-mir-6863, hsa-mir-4258, hsa-mir-582, hsa-mir-4787, hsa-mir-492, hsa-mir-1184-1, hsa-mir-3666, hsa-mir-629, hsa-mir-466, hsa-mir-4486, hsa-mir-6737, hsa-mir-107, hsa-mir-3185, hsa-mir-4667, hsa-mir-3183,
hsa-mir-661, hsa-mir-4794, hsa-mir-3665, hsa-let-7i, hsa-mir-1257, hsa-mir-125b-2, hsa-mir-1284, hsa-mir-6125, hsa-mir-26b, hsa-mir-6888, hsa-mir-1180, hsa-mir-4754, hsa-mir-10a, hsa-mir-1273c, hsa-mir-128-1, hsa-mir-1296, hsa-mir-6756, hsa-mir-3616, hsa-mir-12136, hsa-mir-21, hsa-let-7c, hsa-mir-3116-1, hsa-mir-5004, hsa-mir-6077

Level 2: binding at a promoter supported by high-throughput data (20):
hsa-mir-10b, hsa-mir-1469, hsa-mir-194-1, hsa-mir-215, hsa-mir-3140, hsa-mir-3146, hsa-mir-4435-1, hsa-mir-4435-2, hsa-mir-4453, hsa-mir-4459, hsa-mir-4512, hsa-mir-5001, hsa-mir-581, hsa-mir-614, hsa-mir-637, hsa-mir-6730, hsa-mir-6840, hsa-mir-6866, hsa-mir-7706, hsa-mir-942

Transcription factor: FEZF1 (FEZ family zinc finger 1)
